Set: monascin
Species: Homo sapiens
Database: Harmonizome dataset CTD Gene-Chemical Interactions
Description: An organic heterotricyclic compound that is 3a,4,8,9a-tetrahydro-2H-furo[3,2-g][2]benzopyran-2,9(3H)-dione that is substituted at positions 3, 6, and 9a by hexanoyl, (1E)-prop-1-en-1-yl and methyl groups, respectively (the 3S,3aR,9aR diastereoisomer). One of the azaphilonoid pigments in extracts of Monascus pilosus-fermented rice (red-mould rice), it is a potent inhibitor of carcinogenesis measured against chemical- or UV-initiated, phorbol-promoted mouse skin tumours. (Chemical Entities of Biological Interest Ontology, CHEBI_82621)
Link: http://ctdbase.org/detail.go?type=chem&acc=C517880
Set type: chemical
Association: gene-chemical associations by manual literature curation
Measurement: association by literature curation

Genes (12):
PPARG, KEAP1, NFE2L2, NCF1, PPARA, S100B, TNF, IL6, NOS2, PTGS2, IL1B, GLO1
